ZNF212 (zinc finger protein 212)
Homo sapiens, ChEA3 tissue library, upper GI

Content: genes co-expressed with the factor in samples of this tissue

Co-expressed genes (300):
RPS23P7, RPL11P5, LAG3, RPL10AP1, RP4-612B15.2, HSPD1P1, ACSS3, TMEM52, ANAPC10P1, S100A1, FTH1P20, CCDC85A, NFKBIB, RP11-259P15.1, HMGN2P15, RP11-417J1.3, SERBP1P1, DDX53, PRSS37, RP11-400K9.1, RP11-299J3.6, RP11-796G6.1, RPL34P26, SIX1, CTB-159G17.3,
NACAP7, NAPSA, RP11-360D2.2, H2BC15, RPS18P12, OVOS2P, RP11-449H3.3, RP11-1109M24.14, AC092798.2, ZNF416, LIAT1, NXF4, PLIN2, YBEY, NTAQ1, MED9, ZDHHC8, ZNF597, PNLIPP1, AC007325.4, GATD3, NUAK2, MTAP, TBKBP1, TRAM1L1,
ZNF221, UBE2R2, PPP1R14BP3, BTN2A1, HSPA8P16, RPL17P33, NSMCE1, IER2, RP1-89D4.1, RPS24P8, ZNF419, DOK5, TMEM25, VN1R2, MIIP, SMIM11, BRME1, SLC28A2, AC110615.1, TMEM42, RPS29, CH507-9B2.3, MRPS26, RPL35A, GPX6,
TAFA5, CCHCR1, HSD3B7, CASQ2, ZFP62, AC023283.1, PMS2P1, ZNRF1, UBN1, ABRAXAS2, PACS2, GPATCH1, MRPL9, COLQ, GOLGA6L1, POU5F1P5, RGS19, AC021016.7, TPM3P4, PF4V1, RP11-15H20.2, DOK1, AC007899.3, PKDCC, CTD-3092A11.3,
TCEA1, RPL39P18, SELENOS, POLR1F, OSER1, IRF4, ZIM2, TMEM185B, SWI5, CTC-329H14.1, FASTKD2, SERTM1, CBX8, TTLL9, IFT52, RPS24P17, CNBD1, RP11-25I15.1, RPS2P55, SMOC1, CD2BP2, RP4-758J24.4, EIF4A1P9, AC093716.1, ABCG4,
TOP3A, ANKRD49, STAG3L2, RP11-889L3.4, KIF7, RP1-278E11.3, MINPP1, PYCARD, RNF144A, TMEM121, RP11-54D18.4, ACIN1, TRIM60, SLC34A2, ZNF90P3, BCAS2P2, LGI2, ZNF324, CTA-268H5.9, RPL6P8, GJC3, FBXW8, ZNF783, SLC2A8, AC009245.3,
NPM1, TVP23BP1, C1orf146, FUNDC2, MATCAP2, GBE1, TAF4, RPL29P11, HSPA12A, PMS2P10, AC131263.1, EXOC1, UTP18, AC013404.1, ABC7-42418200C9.1, ORC2, ARPC4-TTLL3, RP1-34B20.4, PDXP, CTD-2270N23.1, PEX7, ASH2L, AC009967.3, SPESP1, RPL18AP16,
MFAP1, TSPYL6, ADORA2B, AC005229.7, MS4A14, RPL7P23, RP1-274L7.4, KRABD1, TFB2M, RP3-468K18.5, MLST8, ADPRS, NME6, TOM1L2, AP000936.1, CTD-2194F4.2, NSMCE2, STIMATE-MUSTN1, FKTN, GDAP1, TMEM145, SYNC, AL353898.1, IKZF5, ETV3,
ZNF559, FBXO16, NFYAP1, FLYWCH1, RP11-146N23.1, CHUK, CGA, AL354828.1, MTMR7, ELK1, APBA2, PON2, CASD1, KCTD15, INTS5, CTD-2583A14.10, ORMDL1, RP11-298C3.2, COA5, CYB5D2, RPL7P50, FST, TRIAP1, TBC1D3I, PPP4R1L,
NPY1R, KDM4B, ZNF500, LMBRD1, MICOS10-NBL1, RP11-6J24.3, CH507-9B2.5, RP3-399J4.2, TRMT10B, MINDY3, SNX11, OXLD1, ELAC1, CCDC124, SLC35F2, RPL30P4, AC002075.4, CDK10, SUMO4, MTRF1, MKRN9P, TOMM22, LSM14A, CALHM2, C19orf12,
CRBN, ESYT3, SRSF9, IRF2, SMYD4, RPL21P127, CCDC28A-AS1, EIF4BP7, TCEA1P2, FRG2, RP11-606M12.1, RXYLT1, UBA52P8, PDK2, PHGDH, LPO, EXTL2, LCMT1, HACL2, PIAS1, NFATC1, RP11-211G3.2, CCDC106, RP11-69L16.5, RP11-301G23.1,
CYFIP1, AGBL3, MAP2K2, COQ3, TBC1D22A, AL132640.1, C1orf210, SMN2, ZNF639, ZNF385B, TDRD6, PPY, COL11A1, FSTL4, RP11-756P10.3, AC006011.4, ATG16L2, TWNK, EPHB3, RPS27P27, RP11-256K7.1, KCTD17, CSRNP1, STX4, RPL30P12
